microvillus
Schizosaccharomyces pombe, Gene Ontology annotations

Thin cylindrical membrane-covered projections on the surface of an animal cell containing a core bundle of actin filaments. Present in especially large numbers on the absorptive surface of intestinal cells.

Identifier: GO:0005902
Parent terms: is a actin-based cell projection
Aspect: cellular component
Evidence codes: IBA biological aspect of ancestor

Genes annotated directly (1):
- myo1 (myosin I myo1): is active in, IBA
